Disease: FRAXE intellectual disability
Species: Homo sapiens
Database: GenCC gene-disease validity submissions
Identifier: MONDO:0010659

Genes (1):
- AFF2 (ALF transcription elongation factor 2): strong (x-linked, Labcorp Genetics (formerly Invitae)) PMID:11923441 PMID:21739600; supportive (x-linked, Orphanet) PMID:21739600; definitive (x-linked, G2P) PMID:8334699 PMID:8673085; strong (x-linked, PanelApp Australia) PMID:8334699 PMID:21739600
